Phenotype: decreased RNA polymerase II proximal promoter sequence-specific DNA binding
Species: Schizosaccharomyces pombe
Database: PomBase single-locus phenotype annotations
Description: A molecular function phenotype in which DNA binding at an RNA polymerase II proximal promoter by a gene product is decreased, when a gene or the bound DNA sequence is mutated. The affected gene product may be encoded by the mutated gene, or by a different gene. An RNA polymerase II proximal promoter is a sequence of DNA that is in cis with and relatively close to a core promoter for RNA polymerase II.
Identifier: FYPO:0004142
Synonyms: reduced RNA polymerase II proximal promoter sequence-specific DNA binding
Parent terms: is a decreased DNA binding

Genes whose perturbation gives this phenotype (7):
- cdc10 (DNA-binding transcription factor, MBF transcription factor complex subunit Cdc10): cdc10-K28 (amino_acid_mutation, Not assayed or wild type, gel electrophoresis) PMID:1734281; cdc10-129 (amino_acid_mutation, Not assayed or wild type, gel electrophoresis) PMID:1734281
- fep1 (Fe-sensing transcription factor Fep1): fep1-C70A,C76A,C85A,C88A (amino_acid_mutation, Not assayed or wild type, gel electrophoresis) PMID:15866870; fep1-5-59 (partial_amino_acid_deletion, Not assayed or wild type, gel electrophoresis) PMID:15866870; fep1-C70A,C76A (amino_acid_mutation, Not assayed or wild type, gel electrophoresis) PMID:15866870; 2 more
- fkh2 (DNA-binding forkhead transcription factor Fkh2): fkh2-T314E (amino_acid_mutation, Not assayed or wild type, Other) PMID:18059475
- pho7 (transcription factor Pho1): pho7-R323A-TAP (amino_acid_mutation, Not assayed or wild type, Electrophoretic mobility shift assay data) PMID:30212894; pho7-Q287A-TAP (amino_acid_mutation, Not assayed or wild type, Electrophoretic mobility shift assay data) PMID:30212894; pho7-K324A-TAP (amino_acid_mutation, Not assayed or wild type, Electrophoretic mobility shift assay data) PMID:30212894; 6 more
- prr1 (stress-responsive DNA-binding transcription factor Prr1): prr1delta (deletion, Western blot assay) PMID:22344694
- rad51 (RecA family recombinase RAD51): rad51-AT2CG (nucleotide_mutation, Not assayed or wild type, Electrophoretic mobility shift assay data) PMID:11073995; rad51-AG2CG (nucleotide_mutation, Not assayed or wild type, Electrophoretic mobility shift assay data) PMID:11073995; rad51-ATGTG (nucleotide_mutation, Not assayed or wild type, Electrophoretic mobility shift assay data) PMID:11073995
- srw1 (substrate-specific mitotic G1 APC coactivator Srw1/Ste9): srw1-MutPste9 (nucleotide_mutation, Not assayed or wild type, Chromatin immunoprecipitation experiment) PMID:21118960
